Organism: Xenopus tropicalis
Source: Gene Ontology annotations
Aspect: molecular function
Evidence codes: IEA electronic annotation

Genes annotated directly (2):
- kyat1 (kynurenine aminotransferase 1): enables, IEA
- kyat3 (kynurenine aminotransferase 3): enables, IEA

GO term: cysteine-S-conjugate beta-lyase activity
Catalysis of the reaction: S-substituted L-cysteine + H2O = a thiol + NH4+ + pyruvate.
Identifier: GO:0047804
Synonyms: cysteine-S-conjugate b-lyase activity
Parent terms: is a carbon-sulfur lyase activity
